# Arnt::Ahr (mouse)

Organism: Mus musculus
Source: Enrichr library TRANSFAC and JASPAR PWMs
Set type: genes with a predicted binding motif of a transcription factor near the promoter
Resource: http://jaspar.genereg.net/html/DOWNLOAD/

Genes (207):
1110034A24RIK, 4930526I15Rik, 5830432E09Rik, Abcc4, Acss1, Adamts20, Adar, Adhfe1, AI314180, Aldoa, Ankrd10, Atp6v0a2, B4galnt2, Banp, Bbc3, BC027231, BC032203, BC052688, BC065397, Bhlha15, Bltp2, Brat1, C1qtnf1, C4bp-ps1, Cbr1,
Ccdc106, Ccl28, Cdk8, Ceacam-ps1, Clcnka, Cldn11, Cox6b2, Crygb, Cygb, Dapk3, Dbh, Dexi, Dhx33, Dkk1, Drosha, Dtymk, Duox1, E330033B04Rik, E430016F16Rik, Eftud2, Egr3, Emd, Eml4, Epha4, EU599041,
Evc2, Exosc10, Fam246a, Fbxl9, Fibcd1, Figla, Fndc8, Foxa1, Foxb1, Foxi3, Frmd4a, Gas1, Ggct, Gm12238, Gm15760, Gm6525, Gm9159, Gps2, Grk3, Gtf3c6, Haus4, Hey2, Hoxa5, Hps6, Ifi30,
Igf2, Il1rapl2, Ilk, Iqsec2, Kash5, Kcnj1, Kctd1, Ldlr, Lgals9, Lingo3, Lix1l, Lmntd2, Lpar4, Lpp, Lrrc8d, Lypd6b, Matn3, Mir10a, Mir124a-2, Mir18b, Mir19a, Mir297a-3, Mir297c, Mir331, Mir669h,
Mir804, Mir92-2, Misp, Mov10l1, Mprip, Ms4a13, Mtcl1, Mtmr2, Myo9a, Nat8f2, Neurl1b, Nfkb2, Nkx2-3, Noa1, Nsg1, Nudt10, Ormdl3, Otud3, Oxct1, Oxtr, P2rx7, Padi4, Pank4, Pcdhb19, Pcdhga12,
Pex39, Phf11, Pianp, Pla2g4e, Plec, Plekhg1, Ppp1r14a, Prdm6, Prr18, Prss35, Ptcd1, Ptgr2, Ptpn21, R3hdm4, Rab34, Rab37, Rarres2, Rbm47, Ren2, Rgs11, Rhd, Rn4.5s, Rnd2, Rnf112, Rnf25,
Sds, Scaper, Sec61a1, Sema4a, Slc25a29, Slc26a1, Slc38a10, Slc38a8, Slc48a1, Smad7, Snord116, Snord116l1, Snord116l2, Sox8, Spin1, Spire1, Mucl2, Sspn, St14, Stard10, Stub1, Sugt1, Tagln2, Tcea3, Tex101,
Timp2, Tirap, Tmem169, Tmem225, Tmem240, Tmem91, Tnfaip1, Tnfsf13b, Tnni1, Tpcn2, Trim17, Trim26, Trim39, Tsr3, Ttc1, Uba2, Uts2r, Vamp7, Vmn2r105, Xaf1, Zdhhc24, Zfand5, Zfp462, Zfp60, Zfp605,
Zfp617, Zfp957, Zkscan3, Sp2, Zscan10, Zwint, Zzz3
